# direct

Organism: Homo sapiens
Source: Harmonizome dataset GeneRIF Biological Term Annotations
Set type: biological term
Association: gene-biological term associations from literature-supported statements describing functions of genes
Measurement: association by literature curation

Genes (2078):
A2M, AACS, ABAT, ABCA1, ABCA2, ABCA3, ABCA4, ABCA7, ABCA8, ABCB1, ABCB4, ABCB6, ABCC1, ABCC3, ABCC4, ABCC6, ABCC8, ABCG1, ABCG2, ABL1, ACACA, ACE, ACSL3, ACTA1, ACTA2,
ACVR1, ACVR1C, ADAM10, ADAM17, ADAM33, ADAMTS1, ADAMTS13, ADAMTS5, ADAMTS7, ADAR, ADCY6, ADCY8, ADCY9, ADCYAP1, ADGRE5, ADH1B, ADH1C, ADIPOQ, ADORA1, ADORA2A, ADORA2B, ADORA3, ADRB1, ADRB2, ADRM1,
AFP, AGER, AGTPBP1, AGTR1, AHR, AHSP, AICDA, AIFM1, AIFM3, AIRE, AJUBA, AKAP12, AKAP5, AKT1, AKT1S1, AKT2, ALB, ALDH1A1, ALDH2, ALDOC, ALKBH2, ALOX12, ALOX15, ALPI, AMBP,
AMD1, AMOT, AMOTL2, ANAPC11, ANGPT2, ANGPTL3, ANGPTL4, ANKH, ANKK1, ANKRD13A, ANKRD2, ANKRD37, ANOS1, ANP32B, ANXA1, ANXA6, AP2A2, AP2M1, APAF1, APBA1, APBB1IP, APC, APC2, APEX1, APLNR,
APOA1, APOA4, APOA5, APOB, APOBEC3G, APOC1, APOC3, APOE, APOH, APOL1, APOM, APP, AQP2, AQP7, AR, ARF1, ARG1, ARG2, ARHGAP24, ARHGDIA, ARHGEF1, ARHGEF25, ARHGEF7, ARNT, ARRB1,
ARRB2, ARTN, ASB3, ASH2L, ASS1, ASXL1, ATF1, ATF2, ATF4, ATF5, ATG13, ATG4A, ATM, ATP1A1, ATP1A2, ATP2A2, ATP2A3, ATP6V0C, ATP6V1B1, ATR, ATRIP, ATXN1, ATXN1L, ATXN2, ATXN3,
AUP1, AURKA, AURKB, AVPR1A, AVPR2, AXL, B2M, B3GALNT1, B4GALT1, BABAM2, BACE1, BAD, BAG3, BAHD1, BAK1, BAMBI, BANF1, BARD1, BAX, BBC3, BCCIP, BCHE, BCL11B, BCL2, BCL2A1,
BCL2L1, BCL2L10, BCL2L11, BCL2L2, BCL6, BCR, BDKRB1, BDNF, BGN, BID, BIK, BIN1, BIRC2, BIRC3, BIRC5, BLM, BLVRA, BMI1, BMP2, BMP4, BMP7, BMPR2, BNIP1, BRAF, BRAP,
BRCA1, BRCA2, BRD4, BRF1, BRIP1, BRSK2, BSG, BST1, BST2, BTF3, BTK, BUB1, C1GALT1, C1QBP, C1QTNF8, C3, C4B, C5, CA2, CA9, CACNA1A, CACNA1D, CACNA1I, CADM1, CALCR,
CALM1, CALR, CAMK2B, CAMK4, CAMP, CANX, CAP1, CAPN10, CAPN3, CARD9, CARM1, CASP2, CASP3, CASP5, CASP6, CASP8, CASP9, CASQ1, CASR, CAT, CAV1, CAV3, CBLC, CBX5, CCDC6,
CCDC88A, CCL2, CCL20, CCL21, CCL23, CCL3, CCN2, CCNA2, CCNB1, CCND1, CCND2, CCND3, CCNE1, CCNJ, CCNK, CCNT1, CCR2, CCR5, CD14, CD163, CD1C, CD1D, CD200R1, CD24, CD247,
CD27, CD274, CD28, CD36, CD38, CD4, CD40, CD40LG, CD44, CD47, CD52, CD55, CD63, CD69, CD70, CD74, CDC20, CDC25C, CDC27, CDC34, CDC37, CDC42, CDCA8, CDH1, CDK1,
CDK11A, CDK2, CDK20, CDK4, CDK5, CDK6, CDK9, CDKN1A, CDKN1B, CDKN1C, CDKN2A, CDKN2B, CDT1, CDX2, CDX4, CEACAM1, CEACAM5, CEBPA, CEBPB, CEBPD, CENPC, CENPE, CENPF, CENPT, CENPW,
CERS2, CETP, CFH, CFL1, CFLAR, CFTR, CGAS, CHD4, CHD7, CHD8, CHEK1, CHEK2, CHL1, CHMP2B, CHRM2, CHRM3, CHRM4, CHRM5, CHRNA4, CHRNA5, CHRNA7, CHRNB2, CHUK, CITED2, CKS1B,
CLASP2, CLCA1, CLCN5, CLDN1, CLEC1B, CLINT1, CLIP1, CLN6, CLOCK, CLTC, CLU, CMKLR1, CNBP, CNGA1, CNKSR3, CNR1, COG6, COIL, COL17A1, COL18A1, COL1A1, COL1A2, COL3A1, COMMD1, COMT,
COPS5, COQ2, CORO1A, CP, CPAP, CPE, CPLX2, CPSF6, CRABP2, CREB1, CREB3, CREB3L1, CREB3L2, CREB3L3, CREBBP, CRELD1, CREM, CRH, CRHR1, CRKL, CRP, CRYGD, CS, CSF1, CSF2,
CSF2RA, CSF2RB, CSF3, CSK, CSNK1A1, CSNK2A1, CSRP3, CSTB, CTAG1B, CTCF, CTF1, CTH, CTLA4, CTNNA1, CTNNB1, CTNNBIP1, CTNND1, CTSD, CTSL, CUL3, CUL5, CUL7, CX3CL1, CXCL10, CXCL12,
CXCL14, CXCL8, CXCR2, CXCR3, CXCR4, CYBB, CYCS, CYGB, CYLD, CYP17A1, CYP19A1, CYP1B1, CYP2A13, CYP2C19, CYP2C9, CYP2D6, CYP3A4, CYP7A1, CYSLTR1, CYTIP, DACH1, DAXX, DAZ1, DAZL, DBF4,
DBH, DBN1, DBP, DCAF17, DCD, DCN, DDB2, DDIT3, DDIT4, DDX11, DDX5, DEDD, DEFA5, DEFB104A, DEFB4A, DEK, DGCR8, DHFR, DIABLO, DICER1, DIO2, DIRAS3, DISC1, DIXDC1, DKC1,
DKK1, DKK3, DLL1, DLL4, DLX4, DLX5, DLX6, DMBT1, DMD, DMKN, DMPK, DMTF1, DNM1L, DNM2, DNMT1, DNMT3A, DNMT3B, DOCK9, DOK2, DOT1L, DPYSL2, DRD1, DRD2, DRD3, DRD4,
DSG1, DSG3, DSPP, DUSP3, DUSP5, DUSP6, DUT, DYNLL1, DYRK1A, DYSF, E2F1, E2F3, E2F4, E2F5, ECE1, ECT2, EDA, EDN1, EEF1A1, EEF1A2, EGF, EGFR, EGLN1, EGLN3, EGR1,
EGR2, EHMT2, EIF2A, EIF2AK2, EIF2AK3, EIF2AK4, EIF4A1, EIF4A3, EIF4E, EIF4EBP1, EIF4G1, EIF5A, EIF6, ELANE, ELAVL1, ELK4, ELL, ELMOD1, ELMOD2, ELMOD3, ELN, EMD, ENG, ENPEP, EP300,
EP400, EPAS1, EPB41, EPHA2, EPHX1, EPO, EPOR, EPS15, ERAP1, ERBB2, ERBB3, ERBB4, ERCC6, ERF, ERG, ERN1, ERN2, ERVW-1, ESR1, ESR2, ESRRA, ETF1, ETS1, ETV6, EWSR1,
EXO1, EXOC7, EXOSC9, EZH2, EZR, F10, F11R, F12, F13A1, F2, F2R, F2RL2, F3, F5, F7, F8, F9, FAAH, FABP1, FABP4, FABP7, FANCD2, FARS2, FAS, FASLG,
FBLN2, FBLN5, FBN1, FBN2, FBXO7, FBXW8, FCGR3A, FCGRT, FCRL5, FEN1, FERMT1, FERMT3, FEZ1, FGA, FGF1, FGF19, FGF2, FGF20, FGF21, FGF7, FGF9, FGFR1, FGFR3, FGFR4, FGG,
FH, FHL1, FHL2, FHOD1, FIS1, FKBP6, FKBP8, FKRP, FLNA, FLOT1, FLOT2, FLT1, FLT3, FLT3LG, FLVCR2, FMR1, FN1, FNDC5, FOS, FOSL2, FOXA1, FOXA2, FOXC1, FOXE1, FOXF1,
FOXL2, FOXM1, FOXO1, FOXO3, FOXO4, FOXP1, FOXP2, FOXP3, FOXQ1, FPR1, FPR2, FPR3, FRAS1, FRS3, FSCN1, FSHR, FTL, FTO, FUBP1, FURIN, FXN, FYB1, G3BP2, G6PD, GAB2,
GABBR1, GABRB2, GABRB3, GADD45A, GALK1, GALNT1, GALT, GAP43, GAPDH, GATA1, GATA3, GATA6, GBA1, GC, GCG, GCM1, GDF15, GDF5, GDNF, GFAP, GFER, GFRA1, GGA1, GGT1, GH1,
GHR, GHRL, GHSR, GIP, GIPR, GJA1, GJA8, GJB2, GKN1, GLCE, GLI1, GLI3, GLIS1, GLP1R, GLP2R, GLRA1, GLRX2, GLRX3, GLTP, GMDS, GMNN, GNA11, GNA12, GNA13, GNAI1,
GNAQ, GNAS, GNB1, GNB1L, GNG2, GNG3, GNMT, GNRH1, GNRHR, GOLPH3, GORASP1, GOT1, GP6, GPAT3, GPC3, GPHN, GPS2, GPSM3, GPT, GPX4, GRB2, GRHL2, GRIN2B, GRK2, GRM5,
GRN, GRP, GSK3A, GSK3B, GSN, GSTA1, GSTA2, GSTM1, GSTP1, GSTT1, GTF2IRD1, GUCY1A1, GUCY2C, GZMB, GZMK, H19, H2AX, H2BC21, H3-4, H3C14, H3C15, H4C14, H6PD, HAMP, HAND2,
HAVCR1, HBB, HBG1, HCAR2, HDAC1, HDAC2, HDAC6, HDAC8, HDAC9, HEMGN, HEPH, HERPUD1, HES1, HEXIM1, HEY2, HFE, HGF, HGS, HHEX, HIF1A, HILPDA, HIPK2, HIVEP3, HLA-B, HLA-DQA1,
HLA-DRB1, HLCS, HMGA2, HMGB1, HMGCL, HMOX1, HNF1A, HNF1B, HNF4A, HNP1, HNRNPA1, HNRNPC, HNRNPK, HOXA10, HOXA9, HOXB13, HOXB2, HOXB7, HOXD10, HOXD13, HPGD, HR, HRAS, HRC, HRH3,
HRK, HSD11B1, HSD11B2, HSD17B10, HSD17B3, HSF1, HSP90AA1, HSP90AB1, HSP90B1, HSPA1A, HSPA1B, HSPA4, HSPA5, HSPA8, HSPB1, HSPB2, HSPH1, HTR1A, HTR1B, HTR2A, HTR3A, HTRA1, HTRA2, HTT, HUWE1,
IAPP, IBSP, ICAM1, ICOSLG, ID1, ID2, ID4, IDO1, IDO2, IFI30, IFNA1, IFNB1, IFNG, IFNL1, IFNL2, IFNL3, IGF1, IGF1R, IGF2R, IGFBP3, IGSF8, IKBKB, IKBKE, IL10, IL12B,
IL13, IL13RA1, IL17A, IL18, IL18BP, IL1A, IL1B, IL2, IL21, IL21R, IL22, IL23R, IL24, IL2RA, IL33, IL4, IL5RA, IL6, IL6ST, IL7, IL9, ILF3, IMPDH2, ING1, INO80,
INS, INSIG2, INSM1, INSR, IQGAP1, IRAK1, IRF1, IRF3, IRF5, IRS1, IRX3, ISCU, ITCH, ITGA11, ITGA2B, ITGA3, ITGA4, ITGA5, ITGA6, ITGA9, ITGAL, ITGAV, ITGB1, ITGB2, ITGB3,
ITGB5, ITGB7, ITPKA, ITPKB, ITPKC, IVL, JAG1, JAG2, JAK1, JAK2, JAK3, JUN, JUNB, JUND, JUP, KAT2A, KAT5, KAT7, KCNB1, KCND2, KCNH2, KCNIP2, KCNIP3, KCNJ12, KCNJ2,
KCNK9, KCNMA1, KCNMB1, KCNN4, KCNQ1, KDM5A, KDR, KIAA0319, KIF17, KIF2C, KIF4A, KIR2DL2, KIR2DL5A, KIR3DL2, KIR3DS1, KISS1, KISS1R, KIT, KITLG, KL, KLB, KLF1, KLF15, KLF2, KLF4,
KLF5, KLF6, KLK3, KLRK1, KMT2A, KMT2D, KNG1, KPNB1, KRAS, KRIT1, KRT1, KRT10, KRT14, KRT8, KRT85, KSR2, LACRT, LASP1, LATS1, LATS2, LCAT, LCK, LDHA, LDLR, LECT2,
LEF1, LEMD3, LEP, LEPR, LETMD1, LGALS3, LGALS9, LGR5, LIMK2, LIMS1, LIN28A, LIPC, LMAN1, LMAN1L, LMNA, LMO2, LMO4, LNX1, LORICRIN, LOX, LOXL1, LPA, LPIN1, LPL, LRP1,
LRP5, LRP6, LRRK2, LRRN1, LRRN3, LTA, LTBP3, LY96, MACROH2A1, MAD2L1, MAD2L1BP, MAL, MALAT1, MALT1, MAOA, MAOB, MAP2K1, MAP2K2, MAP2K6, MAP3K11, MAP3K14, MAP3K20, MAP3K5, MAP3K7, MAP4K1,
MAPK1, MAPK14, MAPK3, MAPK8, MAPT, MARCHF8, MARK3, MAVS, MBD2, MBD3, MBD4, MBL2, MBP, MC1R, MC3R, MCAM, MCFD2, MCL1, MCM7, MDC1, MDM2, MDM4, MEF2C, MEF2D, MEFV,
MEGF9, MEIS1, MEOX2, MEPCE, MET, MFF, MGMT, MIA2, MICA, MIF, MINK1, MIP, MIR1-1, MIR100, MIR106A, MIR106B, MIR107, MIR10A, MIR10B, MIR122, MIR125A, MIR125B1, MIR125B2, MIR126, MIR129-1,
MIR130A, MIR133A1, MIR134, MIR137, MIR140, MIR141, MIR144, MIR145, MIR146A, MIR148A, MIR149, MIR150, MIR151A, MIR153-1, MIR154, MIR155, MIR15A, MIR16-1, MIR17, MIR17HG, MIR181A1, MIR181A2, MIR181B1, MIR182, MIR184,
MIR191, MIR195, MIR196B, MIR199A1, MIR199A2, MIR199B, MIR19A, MIR200A, MIR200C, MIR203A, MIR204, MIR205, MIR20A, MIR21, MIR210, MIR211, MIR218-1, MIR218-2, MIR22, MIR221, MIR222, MIR223, MIR23B, MIR24-1, MIR24-2,
MIR26A1, MIR26A2, MIR26B, MIR27A, MIR29A, MIR29B1, MIR300, MIR30A, MIR30B, MIR30C2, MIR31, MIR33A, MIR34A, MIR361, MIR373, MIR375, MIR377, MIR3940, MIR409, MIR410, MIR424, MIR449C, MIR451A, MIR486-1, MIR497,
MIR503, MIR504, MIR506, MIR515-1, MIR515-2, MIR525, MIR542, MIR566, MIR568, MIR616, MIR622, MIR644A, MIR655, MIR675, MIR7-1, MIR7-2, MIR7-3, MIR9-1, MIR9-2, MIR9-3, MIR99A, MIRLET7A1, MIRLET7A3, MIRLET7F1, MIS12,
MISP, MITF, MLH1, MLLT3, MLXIPL, MMAB, MME, MMP1, MMP11, MMP12, MMP14, MMP2, MMP26, MMP3, MMP7, MMP9, MMUT, MOCS3, MON2, MOS, MR1, MRE11, MSH2, MSH6, MSI1,
MSX1, MSX2, MT-CO2, MT-TI, MTA1, MTDH, MTHFR, MTOR, MTRR, MTTP, MUC1, MUC4, MUS81, MUTYH, MVP, MXD1, MXI1, MYB, MYBPH, MYC, MYCBP, MYCN, MYD88, MYH11, MYH9,
MYO18A, MYO5A, MYOC, MYOCD, MYOD1, MYOM2, NAIP, NAMPT, NANOG, NAT2, NBN, NCAM1, NCF1, NCF2, NCF4, NCK1, NCOA1, NCOA3, NCOR1, NCR2, NCSTN, NDC80, NDE1, NDN, NDNF,
NDRG2, NDUFAF1, NDUFAF2, NECTIN1, NEDD1, NEDD4, NEDD9, NEFH, NEFL, NEFM, NELL1, NES, NEWENTRY, NF1, NF2, NFAT5, NFATC1, NFATC2, NFATC3, NFATC4, NFE2L2, NFIC, NFKB1, NFYB, NGFR,
NHS, NIPA1, NKX2-1, NKX3-1, NLRC4, NLRP3, NME1, NOD1, NOD2, NOM1, NOP53, NOS1, NOS2, NOS3, NOTCH1, NOTCH3, NOX1, NOX4, NOXA1, NPAS2, NPC1, NPC1L1, NPC2, NPHS1, NPM1,
NPPA, NPPB, NPY, NPY2R, NQO1, NR0B1, NR1D1, NR1H2, NR1H3, NR1H4, NR1I2, NR2C2, NR2E3, NR2F1, NR2F2, NR3C1, NR3C2, NR4A1, NR4A2, NR4A3, NR5A1, NRF1, NRG1, NRP1, NRP2,
NSD1, NSF, NTF3, NTRK1, NTRK2, NUAK1, NUCB2, NUCLEOLIN, NUMA1, NUP98, NXF1, OBSCN, OGA, OGG1, OGT, OLFM4, ONECUT2, OPA1, OPA3, OPRM1, ORAI1, ORC1, ORM1, OS9, OTOF,
OXT, P2RX1, P2RX3, PABPC1, PACSIN1, PAH, PAK1, PAK4, PAK6, PAM, PANK2, PANX1, PAPPA, PARD6A, PARK7, PARP1, PAWR, PAX2, PAX3, PAX5, PAX6, PAX8, PAX9, PBX1, PCNA,
PDCD1, PDCD4, PDCD6IP, PDE4D, PDGFA, PDGFRB, PDHX, PDLIM2, PDLIM7, PDPK1, PDPN, PDX1, PDYN, PDZK1, PEBP1, PEG10, PER1, PER2, PEX12, PEX19, PEX3, PF4, PFKFB3, PFKP, PGF,
PGK1, PGK2, PGR, PHACTR3, PHC1, PHKA2, PHLPP1, PHOX2A, PHOX2B, PI4KA, PI4KB, PIAS4, PICALM, PICK1, PIGR, PIK3C3, PIK3CA, PIK3CG, PIK3R1, PIK3R3, PIM1, PIN1, PINK1, PIP5K1A, PITX1,
PITX2, PKD1, PKD2, PKM, PKP2, PLA2G2A, PLA2G4A, PLAG1, PLAT, PLAU, PLAUR, PLD1, PLD2, PLEC, PLEKHG2, PLEKHO1, PLG, PLIN2, PLK1, PLK2, PLK3, PLK4, PLXNA2, PMAIP1, PML,
PNKP, PNOC, POLD3, POLH, POLK, PON1, POT1, POU1F1, POU2F1, POU5F1, PPARA, PPARD, PPARG, PPARGC1A, PPARGC1B, PPIA, PPIB, PPM1D, PPM1F, PPP1CA, PPP1CB, PPP1R13L, PPP1R16A, PPP1R9A, PPP1R9B,
PPP2R2A, PPP3CB, PPP3R1, PPP5C, PRDM1, PRDX6, PREP, PREX1, PRKAA2, PRKACA, PRKACB, PRKCA, PRKCB, PRKCD, PRKCE, PRKCI, PRKCQ, PRKCZ, PRKD1, PRKD3, PRKDC, PRKG1, PRKN, PRL, PRLR,
PRMT1, PRMT5, PRMT6, PRNP, PROC, PROM1, PROS1, PROX1, PRPF31, PRPS2, PRRT2, PRTN3, PSAP, PSCA, PSENEN, PSIP1, PSMB4, PSMB5, PSMB8, PSMD9, PTCH1, PTEN, PTGER1, PTGER2, PTGER4,
PTGFRN, PTGIR, PTGS2, PTH, PTHLH, PTK2, PTK2B, PTK6, PTN, PTP4A3, PTPN1, PTPN11, PTPN13, PTPN14, PTPN6, PTPRE, PTPRJ, PTPRO, PTPRT, PTTG1, PXN, PYCARD, QKI, QSOX1, RAB14,
RAB22A, RAB27A, RAB29, RAB32, RAB38, RAB3A, RAB5A, RABEP1, RAC1, RACK1, RAD1, RAD17, RAD50, RAD51, RAD51C, RAD9A, RAF1, RAG1, RAG2, RALBP1, RANBP2, RANBP9, RAP1GAP, RAPSN, RARA,
RARRES2, RASA1, RASD1, RASSF2, RB1, RB1CC1, RBBP5, RBBP8, RBM20, RBP1, RBP4, RBPJ, RCAN1, RCOR1, RECQL, RELA, RELB, RELN, REN, REST, RET, RETN, REXO1, RFX1, RGL2,
RHEB, RHOA, RHOC, RHOG, RHOV, RIC3, RIGI, RIMS1, RIPK1, RN7SK, RNASE1, RNASE3, RND3, RNF14, RNF186, RNF19A, RNF2, ROBO1, ROCK1, RORA, RORC, RP2, RPA1, RPA4, RPE65,
RPL11, RPL29, RPL30, RPL5, RPS19BP1, RPS6KA3, RPS6KA5, RPS6KB1, RPS6KB2, RPSA, RTL1, RTN4, RUNX1, RUNX1T1, RUNX2, RUNX3, RUVBL1, RXRA, S100A2, S100A4, S100A6, S100A7, S100A8, S100A9, S100P,
SAA1, SAA2, SAFB, SALL4, SAMD9, SAMHD1, SATB1, SCARB1, SCARB2, SCD, SCN2A, SCN5A, SCNN1A, SCO1, SCRIB, SDC1, SDC2, SDC3, SDCBP, SDHB, SEC14L2, SEC24D, SEC31A, SECISBP2, SELE,
SELENOP, SEMA3A, SEMA3B, SEMA3C, SEMG1, SERF1A, SERPINA1, SERPINA4, SERPINB5, SERPINE1, SERPINE2, SERPINF1, SERPING1, SERPINH1, SETD7, SETMAR, SFN, SFPQ, SFTPA1, SFTPB, SFTPC, SGK1, SGK3, SGMS2, SGO1,
SGO2, SH2B1, SH3GL1, SH3PXD2A, SH3PXD2B, SH3RF1, SHANK2, SHC1, SHH, SHMT1, SHOX, SI, SIAH1, SIGMAR1, SIK1, SIM2, SIRT1, SIRT2, SIRT6, SIX1, SIX3, SKP2, SLAMF1, SLC10A1, SLC11A2,
SLC13A2, SLC13A3, SLC17A5, SLC19A1, SLC1A6, SLC23A1, SLC26A3, SLC28A1, SLC2A12, SLC2A8, SLC2A9, SLC31A1, SLC3A1, SLC41A1, SLC44A2, SLC46A1, SLC4A1, SLC4A4, SLC5A5, SLC5A6, SLC6A1, SLC6A3, SLC6A4, SLC7A11, SLC7A5,
SLC7A9, SLC9A1, SLX4, SMAD2, SMAD3, SMAD4, SMAD7, SMARCA2, SMARCA4, SMARCAL1, SMARCB1, SMARCD1, SMARCE1, SMN2, SMPD1, SMURF1, SMYD2, SNAI1, SNAP25, SNCA, SNRPC, SNX27, SNX9, SOCS1, SOD1,
SOD2, SORL1, SOX11, SOX12, SOX17, SOX18, SOX2, SOX4, SOX9, SP1, SP3, SP7, SPHK1, SPI1, SPIB, SPP1, SPTA1, SPTB, SQSTM1, SRC, SRD5A1, SREBF1, SRF, SRGN, SRSF1,
SRSF2, SRSF3, SRSF9, SRY, SS18, SSB, SSH1, ST13, ST3GAL5, ST7L, STAG2, STAM, STAM2, STAP2, STAT1, STAT3, STAT4, STAT5A, STAT5B, STAT6, STIL, STIM1, STING1, STK11, STK17A,
STK4, STMN1, STOX1, STRAP, STUB1, STX1A, STX6, STXBP1, SUMO2, SUMO3, SUPT3H, SURF1, SYK, TAB2, TAC1, TACR1, TAF3, TAF9, TAGLN, TANK, TAP1, TAP2, TARDBP, TBC1D1, TBK1,
TBXA2R, TCEA3, TCF3, TCF7L2, TCIRG1, TDG, TDP1, TDRD1, TERF1, TERF2, TERF2IP, TERT, TET1, TFAM, TFAP2A, TFAP2B, TFAP2C, TFDP1, TFE3, TFF1, TGFB1, TGFB1I1, TGFB2, TGFB3, TGFBI,
TGFBR1, TGFBR2, TGM2, TH, THBS1, THRA, THRB, THRSP, TIA1, TIAM1, TIMD4, TIMP1, TIMP2, TIRAP, TK1, TLE5, TLN1, TLR1, TLR2, TLR3, TLR4, TLR7, TLR9, TMED3, TMEM70,
TMPRSS6, TNF, TNFRSF10A, TNFRSF11B, TNFRSF13B, TNFRSF13C, TNFRSF14, TNFRSF17, TNFRSF18, TNFRSF1B, TNFRSF21, TNFRSF4, TNFRSF6B, TNFSF10, TNFSF11, TNFSF12, TNFSF13, TNFSF13B, TNFSF4, TNK2, TOR1A, TP53, TP53BP1, TP53I3, TP63,
TP73, TPD52, TPI1, TPM1, TPMT, TPR, TPT1, TRA, TRAF1, TRAF2, TRAF6, TRD, TRDN, TRIM21, TRIM33, TRIM5, TRIM8, TRPA1, TRPC4, TRPM2, TRPM8, TRPV1, TRPV6, TSC1, TSC2,
TSG101, TSLP, TSPO, TTPA, TTR, TUB, TUBB, TUBB3, TUBG1, TWIST1, TWNK, TWSG1, TXN, TXNIP, TXNL1, TYMP, TYMS, TYROBP, U2AF1, U2AF2, UBC, UBE2G2, UBE2W, UBIAD1, UCP2,
UGT1A, UGT1A1, UHMK1, ULK1, ULK2, UPF1, UPP1, USP11, USP15, USP18, USP4, USP6, UTS2, VAMP2, VASP, VAV1, VCAM1, VCL, VCP, VDR, VEGFA, VEGFC, VENTX, VHL, VIM,
VKORC1, VLDLR, VPS4A, VRK1, VTN, VWF, WBP2, WDR5, WEE1, WFS1, WLS, WNK1, WNT1, WNT10B, WNT11, WNT3, WRN, WT1, WWC1, WWOX, WWTR1, XBP1, XCL1, XIAP, XPC,
XPO1, XRCC5, XRCC6, YAP1, YES1, YWHAE, YWHAQ, YWHAZ, YY1, ZBTB16, ZBTB17, ZBTB7A, ZC3HAV1, ZEB1, ZEB2, ZFAND5, ZFP36, ZHX1, ZIC3, ZMAT3, ZNF148, ZNF185, ZNF202, ZNF24, ZNF385B,
ZNF469, ZNF521, ZYX
